autosomal recessive spinocerebellar ataxia 10
Saccharomyces cerevisiae S288C, Alliance of Genome Resources disease annotations

An autosomal recessive cerebellar ataxia that is characterized by ataxia, dysarthria, nystagmus and marked cerebellar atrophy, has material basis in mutation in the ANO10 gene.

Identifier: DOID:0050999
Synonyms: SCAR10
Parent terms: is a autosomal recessive cerebellar ataxia
Evidence codes: IEA electronic annotation

Associated genes (1):
- IST2 (Ist2p): implicated via orthology, IEA based on ANO10 (Hsa)
